Gene set: E2F4
Species: Homo sapiens
Database: Enrichr library Transcription Factor PPIs
Set type: proteins that physically interact with the named protein or belong to its complex

Genes (73):
- ACR (acrosin)
- AP3S2 (adaptor related protein complex 3 subunit sigma 2)
- AR (androgen receptor)
- ARID1A (AT-rich interaction domain 1A)
- ARID1B (AT-rich interaction domain 1B)
- ARID3A (AT-rich interaction domain 3A)
- ASH2L (ASH2 like, histone lysine methyltransferase complex subunit)
- ATAD2 (ATPase family AAA domain containing 2)
- BRCA1 (BRCA1 DNA repair associated)
- BTRC (beta-transducin repeat containing E3 ubiquitin protein ligase)
- CCNA2 (cyclin A2)
- CCNE1 (cyclin E1)
- CDK1 (cyclin dependent kinase 1)
- CEBPA (CCAAT enhancer binding protein alpha)
- CEBPG (CCAAT enhancer binding protein gamma)
- CHEK1 (checkpoint kinase 1)
- CHMP2A (charged multivesicular body protein 2A)
- CSTF3 (cleavage stimulation factor subunit 3)
- DBF4B (DBF4B-CDC7 kinase regulatory subunit)
- DHX30 (DExH-box helicase 30)
- E2F1 (E2F transcription factor 1)
- FHL2 (four and a half LIM domains 2)
- HCFC1 (host cell factor C1)
- HDAC1 (histone deacetylase 1)
- HDAC2 (histone deacetylase 2)
- HDAC3 (histone deacetylase 3)
- HDAC8 (histone deacetylase 8)
- HOXA3 (homeobox A3)
- ID2 (inhibitor of DNA binding 2)
- ID3 (inhibitor of DNA binding 3)
- JPH2 (junctophilin 2)
- KAT2A (lysine acetyltransferase 2A)
- LDHA (lactate dehydrogenase A)
- LIN37 (lin-37 DREAM MuvB core complex component)
- LIN54 (lin-54 DREAM MuvB core complex component)
- LIN9 (lin-9 DREAM MuvB core complex component)
- LMO7 (LIM domain 7)
- MAP3K7 (mitogen-activated protein kinase kinase kinase 7)
- METAP2 (methionyl aminopeptidase 2)
- MGA (MAX dimerization protein MGA)
- MYBL2 (MYB proto-oncogene like 2)
- NCOR2 (nuclear receptor corepressor 2)
- NDN (necdin, MAGE family member)
- NOLC1 (nucleolar and coiled-body phosphoprotein 1)
- NR2E3 (nuclear receptor subfamily 2 group E member 3)
- PBK (PDZ binding kinase)
- PCM1 (pericentriolar material 1)
- POLR1D (RNA polymerase I and III subunit D)
- PSMA4 (proteasome 20S subunit alpha 4)
- RAB3GAP1 (RAB3 GTPase activating protein catalytic subunit 1)
- RAD54L (RAD54 like)
- RB1 (RB transcriptional corepressor 1)
- RBL1 (RB transcriptional corepressor like 1)
- RBL2 (RB transcriptional corepressor like 2)
- RNF144A (ring finger protein 144A)
- RYBP (RING1 and YY1 binding protein)
- SIN3A (SIN3 transcription regulator family member A)
- SIN3B (SIN3 transcription regulator family member B)
- SLC3A2 (solute carrier family 3 member 2)
- SMAD2 (SMAD family member 2)
- SMAD3 (SMAD family member 3)
- SOAT2 (sterol O-acyltransferase 2)
- SPIB (Spi-B transcription factor)
- SRC (SRC proto-oncogene, non-receptor tyrosine kinase)
- TDP1 (tyrosyl-DNA phosphodiesterase 1)
- TFDP1 (transcription factor Dp-1)
- TFDP2 (transcription factor Dp-2)
- TRIM28 (tripartite motif containing 28)
- TRIM55 (tripartite motif containing 55)
- TRRAP (transformation/transcription domain associated protein)
- TTK (TTK protein kinase)
- UBC (ubiquitin C)
- XPO1 (exportin 1)
